Organism: Homo sapiens
Source: ChEA3 tissue library, fibroblast
Content: genes co-expressed with the factor in samples of this tissue

Co-expressed genes (300):
AC073065.3 SCIMP RCSD1 FAM153CP ZNF567 LRRD1 IZUMO1 IZUMO2 AGBL1 HVCN1 RP11-390M11.1 CMB9-22P13.1 BDH1 C5AR2 EMC3-AS1 RP11-23E10.4 ARHGEF15 PTGR2 C12orf43 CTC-539A10.7 ATF4P3 SLC52A1 MYCBPAP CCDC27 FADS6
RP11-648O15.1 CIITA GEMIN6 OLAH RFX4 MEFV CLCN2 CCDC144CP RP11-203F10.6 RPL32P3 SLC60A1 CTD-2521M24.4 TMEM236 ASB18 RP11-461G12.2 ZNF716 ACBD7 ZNF620 KCNG4 ATP5MF PLEKHD1 CA5A TMEM191C RP13-130D24.1 SPATS2
TMEM145 CXCR2 SPN AC004953.1 CELP HRK CASP10 FMC1 HAP1 KCNE3 LYRM2 DYNLL1P7 RPL21P66 ACACB CATSPERG MORN3 PTCHD1 TCEAL3 SREK1IP1 RGS22 RP11-367G18.2 BTNL9 ITK GNAI3 LYZ
SLAMF6 NPY6RP ZDHHC24 FHIT CTD-2090I13.3 MYL10 MAP3K13 ZNF684 RPL21P67 RPAIN RDH13 MTND2P12 GPR82 SUN3 MFSD2B CTD-3214H19.12 BTBD10P1 RPS15AP11 RNF157 IRAK1BP1 LA16C-431H6.6 GTF2IP7 HACE1 ZNF713 FRRS1L
UNC13C KLK2 ABHD18 RPL21P126 CLNK PPEF1 MILR1 CCDC198 NIBAN3 IPO7P2 IPO5P1 ZNF350 RP11-339B9.1 CIAO3 METTL2B LYPD5 USP9YP3 HOGA1 GLB1L3 PDE4C ZNF200 TRMT10B HAMP RCL1 DNAAF1
SLC36A3 PLA2G2C AMD1P4 SLC13A5 GREB1 INPP5B PPP5D1P UNGP1 C2orf92 ZNF99 SLC4A8 FFAR4 TARM1 AC129778.2 RP11-15G8.1 SLC26A8 PDHX ZNF490 GSDMA MT-CYB CCDC122 RP11-307A17.2 MRPL47 FAM221A IKZF3
ZC3H12B RP11-77H9.1 DAND5 CFHR1 CTC-559E9.6 HYCC2 ZNF90 ZC3H12D SYT5 TRIM73 CD84 RPL15P3 THAP3 ZFP14 NMUR1 SEC14L6 C2orf81 RP11-492M23.2 CTD-2554C21.2 RP11-61K20.1 MTND3P8 IGSF6 OR9G3P FBXO40 CYP4F8
OR2U2P ZNF8 RP4-724P12.2 XKRY OR2AS2P RPL32P14 CDY8P VN1R65P RP11-539D10.1 RP11-515C16.7 KRTAP22-1 RAB9AP2 RAB9AP5 RP5-945F2.1 SLC20A1P2 CTD-3073N11.5 OR4R1P UBE2V1P10 CTD-2151A2.2 RP1-91N13.1 CTC-394G3.1 TSPY14P OR5BQ1P USP9YP27 RP11-359P18.5
RPL34P29 DNM1P30 RBMY2CP RBMY2DP POU5F1P7 IGLVIV-59 CTD-2151A2.3 OR9G4 RP11-14J7.1 SNRPFP3 RP11-543F8.3 IGKV2OR2-1 RPEP5 KRTAP20-3 DNAJC19P2 IGKV2D-10 RP11-567B20.1 IGHVII-78-1 RPL37P21 RP11-432M8.20 RP11-373F14.2 IGKV2-10 CDY2B IGHV3-25 AC136616.3
TXNL1P1 RP11-373F14.1 CTB-83J4.3 RP1-232L24.5 RP11-17E15.1 RP11-536P16.3 RP4-657M3.2 AC007967.2 KRTAP20-4 TSPY23P RP11-284H12.1 LLNLF-191E4.2 AC009892.2 CYP3A54P GU182351.11 IGHVII-53-1 IGHV1OR16-4 ELOCP9 MTCO1P56 RP11-139F9.1 RP11-344N17.13 RP11-42I10.3 RP11-790L1.3 RP11-812E19.12 YWHAEP2
AC005042.1 AC006499.9 AC007322.5 AC008622.1 AC008641.1 AC008746.10 AC010154.2 AC010518.3 AC011380.1 AC012363.1 AC015818.6 AC016734.1 AC017019.1 AC018902.1 AC022210.1 AC026449.1 AC055866.1 AC063956.1 AC063956.2 AC069499.1 AC073130.2 AC087499.8 AC098784.1 AC104581.1 AC105009.1
AL135842.1 AL138751.1 AL158839.1 AL162426.1 AL356135.1 AP001888.1 CH17-184J24.3 CH17-184J24.4 CH17-184J24.5 CH17-212P11.6 CH17-220P3.1 CH17-220P3.2 CH17-220P3.3 CR759815.1 CR847794.1 CT476828.1 CT476828.10 CT476828.12 CT476828.13 CT476828.14 CT476828.15 CT476828.16 CT476828.17 CT476828.18 CT476828.19

Transcription factor: ZNF461 (zinc finger protein 461)
